# negative regulation of leukocyte tethering or rolling

Organism: Canis lupus familiaris
Source: Gene Ontology annotations
Aspect: biological process
Evidence codes: IEA electronic annotation

Any process that stops, prevents or reduces the frequency, rate or extent of leukocyte tethering or rolling.

Genes annotated directly (3):
- CCL21 (C-C motif chemokine ligand 21): involved in, IEA
- CCL28 (C-C motif chemokine ligand 28): involved in, IEA
- CXCL12 (C-X-C motif chemokine ligand 12): involved in, IEA

Identifier: GO:1903237
Synonyms: down regulation of leukocyte tethering or rolling; down-regulation of leukocyte tethering or rolling; downregulation of leukocyte tethering or rolling
Parent terms: is a negative regulation of cellular extravasation; is a regulation of leukocyte tethering or rolling; is a negative regulation of leukocyte adhesion to vascular endothelial cell
Regulates: negatively regulates leukocyte tethering or rolling
